Organism: Homo sapiens
Source: Harmonizome dataset GeneRIF Biological Term Annotations
Set type: biological term
Association: gene-biological term associations from literature-supported statements describing functions of genes
Measurement: association by literature curation

Genes (16):
IFIH1, ANTXR1, RIGI, NECTIN1, IL4, RB1, CSF2, HLA-DRB1, ITGB2, MX1, IL10, CDKN2A, HAMP, ASF1A, PLD2, NECTIN2

Set: postinfection
